TG(20:3n6/22:5(7Z,10Z,13Z,16Z,19Z)/22:5(4Z,7Z,10Z,13Z,16Z))
Homo sapiens, Harmonizome dataset HMDB Metabolites of Enzymes

Link: http://www.hmdb.ca/metabolites/HMDB53981
Set type: metabolite
Association: protein-metabolite associations by manual literature curation
Measurement: association by literature curation

Genes (34):
APOB, CPT1B, LIPA, LPL, APOC3, CD36, APOA4, LIPG, PNLIPRP1, PLB1, MOGAT3, MOGAT1, SLC27A1, LIPE, APOE, MOGAT2, CETP, PNPLA4, DGAT1, LIPC, CES1, APOA5, PNLIP, CPT1A, P4HB,
MTTP, PNPLA3, PNLIPRP2, CPT2, LIPF, APOA1, DGAT2, CEL, MGLL
